ATAC complex
Bos taurus, Gene Ontology annotations

A chromatin remodeling complex that regulates transcription via acetylation primarily of nucleosomal histones H3 and possibly H4. Shares the histone acetylation (HAT) module of GCN5/PCAF-ADA2-ADA3-SGF29 (or orthologs) with the related SAGA complex (GO:0000124). Contains HAT subunits GCN5 or PCAF in a mutually exclusive manner. In addition to the HAT module contains DR1/NC2B, KAT14, MBIP, WDR5, YEATS2 and ZZZ3 or orthologs. Also regulates the activity of non-histone targets and orchestrates mitotic progression by regulating Cyclin A degradation through acetylation.

Identifier: GO:0140672
Synonyms: Ada two A containing complex; Ada Two-A containing complex; Ada-Two-A-containing complex; ADA2A-containing complex; G-ATAC complex; KAT2A-containing ATAC complex
Parent terms: is a SAGA-type complex
Aspect: cellular component
Evidence codes: IBA biological aspect of ancestor; IEA electronic annotation

Genes annotated directly (2):
- KAT2A (lysine acetyltransferase 2A): part of, IBA; IEA
- KAT2B (lysine acetyltransferase 2B): part of, IBA; IEA

Genes annotated directly: part of, IEA (9):
DR1 KAT14 MBIP POLE3 POLE4 SGF29 TADA2A TADA3 YEATS2
